Organism: Homo sapiens
Source: Gene Ontology annotations
Aspect: biological process
Evidence codes: IDA direct assay; IEA electronic annotation; IEP expression pattern

Genes annotated directly (10):
- CD4 (CD4 molecule): involved in, IDA PMID:24942581
- CSF2 (colony stimulating factor 2): involved in, IDA PMID:24942581
- ETV3 (ETS variant transcription factor 3): involved in, IEA
- FCAR (Fc alpha receptor): involved in, IDA PMID:25339672
- NPR2 (natriuretic peptide receptor 2): involved in, IEP PMID:14687666
- PDE1B (phosphodiesterase 1B): involved in, IDA PMID:14687666
- PDE2A (phosphodiesterase 2A): involved in, IDA PMID:14687666
- PRLR (prolactin receptor): involved in, IEA
- ZFP36 (ZFP36 zinc finger CCCH-type): involved in, IDA PMID:20166898
- ZFP36L2 (ZFP36 like 2 zinc finger CCCH-type): involved in, IDA PMID:20166898

GO term: cellular response to granulocyte macrophage colony-stimulating factor stimulus
Any process that results in a change in state or activity of a cell (in terms of movement, secretion, enzyme production, gene expression, etc.) as a result of a granulocyte macrophage colony-stimulating factor stimulus.
Identifier: GO:0097011
Synonyms: cellular response to GM-CSF stimulus
Parent terms: is a cellular response to cytokine stimulus; is a response to granulocyte macrophage colony-stimulating factor
